Organism: Caenorhabditis elegans
Source: Alliance of Genome Resources curated wild-type expression

Genes expressed here (2):
- mir-240 (ncRNA): (Nematoda Life Stage, in situ reporter) PMID:23141108
- mir-786 (ncRNA): (Nematoda Life Stage, in situ reporter) PMID:23141108

Structure: int9R post-embryonic
Post-embryonic, binucleated int9R.
Identifier: WBbt:0008238
Parent terms: is a intestinal cell; is a syncytium
